congenital vertical talus, bilateral
Homo sapiens, GenCC gene-disease validity submissions

Identifier: MONDO:0017547

Genes (1):
- HOXD10 (homeobox D10): supportive (autosomal dominant, Orphanet) PMID:15146389 PMID:16450407
